positive regulation of protein linear polyubiquitination
Sus scrofa, Gene Ontology annotations

Any process that activates or increases the frequency, rate or extent of protein linear polyubiquitination.

Identifier: GO:1902530
Synonyms: up regulation of protein linear polyubiquitination; up-regulation of protein linear polyubiquitination; upregulation of protein linear polyubiquitination
Parent terms: is a regulation of protein linear polyubiquitination; is a positive regulation of protein polyubiquitination
Regulates: positively regulates protein linear polyubiquitination
Aspect: biological process
Evidence codes: IEA electronic annotation

Genes annotated directly (1):
- XIAP (X-linked inhibitor of apoptosis): involved in, IEA
